Disease: craniolenticulosutural dysplasia
Species: Xenopus laevis
Database: Alliance of Genome Resources disease annotations
Description: A syndrome in neonates that is characterized by facial dysmorphism, late-closing fontanels, cataract, and skeletal defects. It has material basis in the mutation of the SEC23A gene on the 14th chromosome, with the underproduction in the collagen secreting pathway and distension of endoplasmic reticulum leading to bone defects.
Identifier: DOID:0070307
Synonyms: Boyadjiev-Jabs syndrome; CLSD; cranio-lenticulo-sutural dysplasia, CLSD
Parent terms: is a autosomal recessive disease; is a bone development disease; is a syndrome; is a Craniofacial Abnormalities
Evidence codes: IEA electronic annotation

Associated genes (2):
- sec23a.L (Sec23 homolog A, COPII coat complex component L homeolog): implicated via orthology, IEA based on SEC23A (Hsa)
- sec23a.S (Sec23 homolog A, COPII coat complex component S homeolog): implicated via orthology, IEA based on SEC23A (Hsa)
